MP:0009333 abnormal splenocyte physiology
Mus musculus, Enrichr library MGI Mammalian Phenotype 2017

Set type: genes associated with a phenotype

Genes (11):
- Akap13 (A kinase anchor protein 13)
- Cd99 (CD99 antigen)
- Abl1 (Abl proto-oncogene 1, non-receptor tyrosine kinase)
- Ibtk (inhibitor of Bruton agammaglobulinemia tyrosine kinase)
- Cx3cr1 (C-X3-C motif chemokine receptor 1)
- Il13 (interleukin 13)
- Csf1 (colony stimulating factor 1 (macrophage))
- Prdm1 (PR domain containing 1, with ZNF domain)
- Nfe2l2 (nuclear factor, erythroid derived 2, like 2)
- Il4 (interleukin 4)
- HLA-DQA1
